PMC7737297-13059 2020 2188 MOESM7 ESM.xlsx-b Up-regulated Network genes-Symbol
Homo sapiens, Enrichr library Rummagene signatures

Study: PMC7737297
Set type: gene sets mined from supplementary tables of open-access papers
Resource: https://rummagene.com/

Labelled up (60):
- KANSL1 (KAT8 regulatory NSL complex subunit 1)
- H3C15 (H3 clustered histone 15)
- POLR2J (RNA polymerase II subunit J)
- POLR2J3 (RNA polymerase II subunit J3)
- GTF3C4 (general transcription factor IIIC subunit 4)
- MED27 (mediator complex subunit 27)
- SMG7 (SMG7 nonsense mediated mRNA decay factor)
- GRPEL2 (GrpE like 2, mitochondrial)
- RO60 (Ro60, Y RNA binding protein)
- PRKCZ (protein kinase C zeta)
- RAD17 (RAD17 checkpoint clamp loader component)
- UBE2T (ubiquitin conjugating enzyme E2 T)
- GET4 (guided entry of tail-anchored proteins factor 4)
- NDUFB4 (NADH:ubiquinone oxidoreductase subunit B4)
- STAG3 (STAG3 cohesin complex component)
- GTF3C5 (general transcription factor IIIC subunit 5)
- RAD9A (RAD9 checkpoint clamp component A)
- YOD1 (YOD1 deubiquitinase)
- LAMTOR1 (late endosomal/lysosomal adaptor, MAPK and MTOR activator 1)
- FPGS (folylpolyglutamate synthase)
- SART1 (spliceosome associated factor 1, recruiter of U4/U6.U5 tri-snRNP)
- RAB7A (RAB7A, member RAS oncogene family)
- TIMM10B (translocase of inner mitochondrial membrane 10B)
- BANF1 (barrier to autointegration nuclear assembly factor 1)
- KPNA4 (karyopherin subunit alpha 4)
- BUD31 (BUD31 spliceosome associated protein)
- MRPL9 (mitochondrial ribosomal protein L9)
- RUVBL1 (RuvB like AAA ATPase 1)
- NUP42 (nucleoporin 42)
- ARPC1B (actin related protein 2/3 complex subunit 1B)
- ACAD9 (acyl-CoA dehydrogenase family member 9)
- CBX1 (chromobox 1)
- CHST1 (carbohydrate sulfotransferase 1)
- ARPC5L (actin related protein 2/3 complex subunit 5 like)
- EMD (emerin)
- ZNHIT1 (zinc finger HIT-type containing 1)
- MRGBP (MRG domain binding protein)
- BUD13 (BUD13 spliceosome associated protein)
- POLR2J2 (RNA polymerase II subunit J2)
- VPS72 (vacuolar protein sorting 72 homolog)
- ZMIZ2 (zinc finger MIZ-type containing 2)
- UBL4A (ubiquitin like 4A)
- CLCN5 (Cl-/H+ antiporter 5)
- CBX3 (chromobox 3)
- SETDB1 (SET domain bifurcated histone lysine methyltransferase 1)
- TIMM10 (translocase of inner mitochondrial membrane 10)
- H3C14 (H3 clustered histone 14)
- TIMM8B (translocase of inner mitochondrial membrane 8 homolog B)
- YY1 (YY1 transcription factor)
- CFL1 (cofilin 1)
- ACTL6A (actin like 6A)
- SF3B2 (splicing factor 3b subunit 2)
- TGFBR1 (transforming growth factor beta receptor 1)
- MCM7 (minichromosome maintenance complex component 7)
- ARPC5 (actin related protein 2/3 complex subunit 5)
- H3C13 (H3 clustered histone 13)
- SUN1 (Sad1 and UNC84 domain containing 1)
- GFER (growth factor, augmenter of liver regeneration)
- ATR (ATR checkpoint kinase)
- KPNA7 (karyopherin subunit alpha 7)
